Organism: Gallus gallus
Source: Gene Ontology annotations
Aspect: biological process
Evidence codes: IBA biological aspect of ancestor

Genes annotated directly (1):
- GATA3 (GATA binding protein 3): involved in, IBA

Further genes annotated to more specific terms (65):
CDH5, DLL1, OSR1, BMP6, CLDN5, NFE2L1, DSG2, ROCK2, APOA1, TP73, SHOC2, CTNNB1, AJAP1, BMP4, APOLD1, PLCB1, MAFF, KDF1, PRKCH, DSP, EXTL3, MMP9, SFRP4, PRKX, VCL,
GDNF, LIF, IPO7, NCOA3, ADD1, OVOL3, PKP1, ETV4, NME2, NUMA1, MAFG, MSX1, SPRY2, FOXJ2, KLF7, GDF2, JAG1, ATOH8, ZEB1, SRSF6, LOC100859272, S1PR2, PROM1, NOG, VEZF1,
LHX1, MACROH2A2, FOXN1, KRT13, VDR, COPS3, SFN, A0A8V0YXK2, SPRED1, BTG1, FOXJ1, BMP2, MED1, ZNF800, SPRY1

GO term: regulation of epithelial cell differentiation
Any process that modulates the frequency, rate or extent of epithelial cell differentiation.
Identifier: GO:0030856
Parent terms: is a regulation of cell differentiation; is a regulation of multicellular organismal development
Regulates: regulates epithelial cell differentiation
Child terms with annotated genes: negative regulation of epithelial cell differentiation (18); positive regulation of epithelial cell differentiation (31); regulation of polarized epithelial cell differentiation (1); regulation of endothelial cell differentiation (18); regulation of epidermal cell differentiation (24); regulation of lung ciliated cell differentiation (4); regulation of odontoblast differentiation (6); regulation of lens fiber cell differentiation (4); regulation of epithelial cell differentiation involved in kidney development (9)
